Organism: Homo sapiens
Source: Orphanet rare diseases and associated genes

Associated genes (1):
- FLNA (filamin A): disease-causing germline mutation(s) (gain of function), PMID:20186808 PMID:21031081

Disease: Melnick-Needles syndrome
Melnick-Needles syndrome (MNS) belongs to the otopalatodigital syndrome spectrum disorder and is associated with a short stature, facial dysmorphism, osseous abnormalities involving the majority of the axial and appendicular skeleton resulting in impaired speech and masticatory problems.
Identifier: ORPHA:2484
Parent terms: is a Structural developmental eye defect; is a Otopalatodigital syndrome spectrum disorder; is a Multiple congenital anomalies/dysmorphic syndrome without intellectual disability; is a Rare disorder with pigmented sclera; is a Structural developmental eye defect of genetic origin; is a Genetic multiple congenital anomalies/dysmorphic syndrome without intellectual disability
